Organism: Saccharomyces cerevisiae
Source: YeastEnrichr library GO Biological Process 2018
Set type: genes annotated to a Gene Ontology biological process

Genes (22):
ATG23, CLG1, EPL1, ESA1, FAR11, GAT1, GCN1, GCN2, GCN4, IML1, NPR2, NPR3, PCL1, PHO85, RIM15, RPD3, SFL1, SNF1, TRS33, VPS34, VPS51, VPS52

Gene set: positive regulation of autophagy (GO:0010508)
